regulation of postsynaptic neurotransmitter receptor diffusion trapping (GO:0150054)
Rattus norvegicus, miEAA, GO Annotations indirect mature

microRNAs (2):
- rno-miR-124-3p
- rno-miR-29b-3p
